Organism: Xenopus laevis
Source: Alliance of Genome Resources disease annotations
Evidence codes: IEA electronic annotation

Associated genes (2):
- osbpl2.L (oxysterol binding protein like 2 L homeolog): implicated via orthology, IEA based on OSBPL2 (Hsa)
- osbpl2.S (oxysterol binding protein like 2 S homeolog): implicated via orthology, IEA based on OSBPL2 (Hsa)

Disease: autosomal dominant nonsyndromic deafness 67
An autosomal dominant nonsyndromic deafness that has material basis in mutation in the OSBPL2 gene on chromosome 20q13.
Identifier: DOID:0110588
Synonyms: autosomal dominant deafness 67; AUTOSOMAL DOMINANT NONSYNDROMIC HEARING LOSS 67; DFNA67; OSBPL2-related condition
Parent terms: is a autosomal dominant nonsyndromic deafness
